Organism: Mus musculus
Source: miEAA, GO Annotations indirect mature

microRNAs (33):
- mmu-miR-1192
- mmu-miR-1264-3p
- mmu-miR-129-5p
- mmu-miR-136-5p
- mmu-miR-146a-5p
- mmu-miR-149-5p
- mmu-miR-15a-5p
- mmu-miR-223-3p
- mmu-miR-26a-5p
- mmu-miR-297a-5p
- mmu-miR-297b-5p
- mmu-miR-297c-5p
- mmu-miR-3069-5p
- mmu-miR-3088-3p
- mmu-miR-30a-5p
- mmu-miR-30c-5p
- mmu-miR-30e-5p
- mmu-miR-3473c
- mmu-miR-34a-5p
- mmu-miR-34b-5p
- mmu-miR-34c-5p
- mmu-miR-433-3p
- mmu-miR-449a-5p
- mmu-miR-449b
- mmu-miR-449c-5p
- mmu-miR-495-3p
- mmu-miR-5101
- mmu-miR-592-5p
- mmu-miR-669n
- mmu-miR-743a-3p
- mmu-miR-743b-3p
- mmu-miR-758-3p
- mmu-miR-9-5p

microRNA set: positive regulation of protein kinase C activity (GO:1900020)
